Organism: Homo sapiens
Source: miEAA, TAM Function precursor

microRNAs (12):
- hsa-mir-24-2
- hsa-mir-378a
- hsa-mir-24-1
- hsa-mir-378f
- hsa-mir-378b
- hsa-mir-433
- hsa-mir-378e
- hsa-mir-145
- hsa-mir-126
- hsa-mir-378g
- hsa-mir-143
- hsa-mir-378c

microRNA set: Vascular Homeostasis
